PMC10243915-uxad037 Suppl Supplementary Table S1B-Table s3b.pdf-443-ZNF280B ZNF280B
Homo sapiens, Enrichr library Rummagene transcription factors

Study: PMC10243915
Set type: gene sets mined from supplementary tables of open-access papers
Resource: https://rummagene.com/

Genes (44):
CCDC150, APOBEC3B, CNTN6, APOBEC3D, GAR1, KSR2, PSG8, APOBEC3F, PSG9, SPACDR, PSG1, TMEM17, NXPH2, PLXNB3, CEACAM6, PSG3, ALB, PSG7, PSME4, ODAD4, PSG4, SFRP4, CEACAM5, IFT38, TMEM47,
IDH2, TAF8, APOBEC3G, RGCC, CPQ, AJAP1, PDK1, PSG6, AQP3, CAPN10, CEACAM7, SETD3, TNNT2, CLDN16, AMBRA1, CEACAM1, LARGE2, APOBEC3H, KRT33A
